# hepatitis B

Organism: Xenopus laevis
Source: Alliance of Genome Resources disease annotations
Evidence codes: IEA electronic annotation

A viral hepatitis that results in inflammation located in liver, has material basis in Hepatitis B virus (Orthohepadnavirus hominoidei), which is transmitted by sexual contact, blood transfusions, or fomites like needles or syringes. The infection has symptom fever, fatigue, loss of appetite, nausea, vomiting, abdominal pain, clay-colored bowel movements, joint pain, and jaundice.

Associated genes (98):
- adar.S (adenosine deaminase, RNA-specific S homeolog): implicated via orthology, IEA based on ADAR (Hsa)
- apoa1.L (apolipoprotein A-I L homeolog): marker via orthology, IEA based on APOA1 (Hsa)
- apoa1.S (apolipoprotein A-I S homeolog): marker via orthology, IEA based on APOA1 (Hsa)
- apoe.L (apolipoprotein E L homeolog): implicated via orthology, IEA based on APOE (Hsa)
- apoe.S (apolipoprotein E S homeolog): implicated via orthology, IEA based on APOE (Hsa)
- ccl5.L (chemokine (C-C motif) ligand 5 L homeolog): implicated via orthology, IEA based on CCL5 (Hsa) | marker via orthology, IEA based on CCL5 (Hsa)
- ccl5.S (chemokine (C-C motif) ligand 5 S homeolog): implicated via orthology, IEA based on CCL5 (Hsa) | marker via orthology, IEA based on CCL5 (Hsa)
- ccnd2.L (cyclin D2 L homeolog): marker via orthology, IEA based on CCND2 (Hsa) | implicated via orthology, IEA based on CCND2 (Hsa)
- ccnd2.S (cyclin D2 S homeolog): implicated via orthology, IEA based on CCND2 (Hsa) | marker via orthology, IEA based on CCND2 (Hsa)
- cemip2.L (cell migration inducing hyaluronidase 2 L homeolog): implicated via orthology, IEA based on CEMIP2 (Hsa)
- cemip2.S (cell migration inducing hyaluronidase 2 S homeolog): implicated via orthology, IEA based on CEMIP2 (Hsa)
- ctla4.L (cytotoxic T-lymphocyte associated protein 4 L homeolog): implicated via orthology, IEA based on CTLA4 (Hsa)
- ctla4.S (cytotoxic T-lymphocyte associated protein 4 S homeolog): implicated via orthology, IEA based on CTLA4 (Hsa)
- ctnnb1.L (catenin beta 1 L homeolog): marker via orthology, IEA based on CTNNB1 (Hsa)
- ctnnb1.S (catenin beta 1 S homeolog): marker via orthology, IEA based on CTNNB1 (Hsa)
- cxcl10.L (C-X-C motif chemokine ligand 10 L homeolog): marker via orthology, IEA based on CXCL10 (Hsa) | implicated via orthology, IEA based on CXCL10 (Hsa)
- cxcl10.S (C-X-C motif chemokine ligand 10 S homeolog): implicated via orthology, IEA based on CXCL10 (Hsa) | marker via orthology, IEA based on CXCL10 (Hsa)
- cxcl8a.L (C-X-C motif chemokine ligand 8a gene 1 L homeolog): marker via orthology, IEA based on CXCL8 (Hsa)
- cxcl8a.S (C-X-C motif chemokine ligand 8a gene 1 S homeolog): marker via orthology, IEA based on CXCL8 (Hsa)
- cyp27b1.L (cytochrome P450 family 27 subfamily B member 1 L homeolog): implicated via orthology, IEA based on CYP27B1 (Hsa)
- cyp27b1.S (cytochrome P450 family 27 subfamily B member 1 S homeolog): implicated via orthology, IEA based on CYP27B1 (Hsa)
- dock8.L (dedicator of cytokinesis 8 L homeolog): implicated via orthology, IEA based on DOCK8 (Hsa)
- eftud2.L (elongation factor Tu GTP binding domain containing 2 L homeolog): implicated via orthology, IEA based on EFTUD2 (Hsa)
- eftud2.S (elongation factor Tu GTP binding domain containing 2 S homeolog): implicated via orthology, IEA based on EFTUD2 (Hsa)
- eif2ak2.L (eukaryotic translation initiation factor 2 alpha kinase 2 L homeolog): implicated via orthology, IEA based on EIF2AK2 (Hsa)
- eif2ak3.L (eukaryotic translation initiation factor 2 alpha kinase 3 L homeolog): marker via orthology, IEA based on EIF2AK3 (Hsa)
- eif2ak3.S (eukaryotic translation initiation factor 2 alpha kinase 3 S homeolog): marker via orthology, IEA based on EIF2AK3 (Hsa)
- fas.S (Fas cell surface death receptor S homeolog): marker via orthology, IEA based on FAS (Hsa)
- faslg.L (Fas ligand L homeolog): marker via orthology, IEA based on FASLG (Hsa)
- faslg.S (Fas ligand S homeolog): marker via orthology, IEA based on FASLG (Hsa)
- foxp3.L (forkhead box P3 L homeolog): marker via orthology, IEA based on FOXP3 (Hsa)
- foxp3.S (forkhead box P3 S homeolog): marker via orthology, IEA based on FOXP3 (Hsa)
- gpt.L (glutamic-pyruvate transaminase (alanine aminotransferase) L homeolog): marker via orthology, IEA based on GPT (Hsa)
- gpt.S (glutamic-pyruvate transaminase (alanine aminotransferase) S homeolog): marker via orthology, IEA based on GPT (Hsa)
- ido2.L (indoleamine 2,3-dioxygenase 2 L homeolog): marker via orthology, IEA based on IDO1 (Hsa)
- ifnar2.L (interferon (alpha, beta and omega) receptor 2, gene 1 L homeolog): implicated via orthology, IEA based on IFNAR2 (Hsa)
- ifnar2.S (interferon (alpha, beta and omega) receptor 2, gene 1 S homeolog): implicated via orthology, IEA based on IFNAR2 (Hsa)
- ifng.L (interferon gamma L homeolog): marker via orthology, IEA based on IFNG (Hsa)
- ifng.S (interferon gamma S homeolog): marker via orthology, IEA based on IFNG (Hsa)
- il10.L (interleukin 10 L homeolog): implicated via orthology, IEA based on IL10 (Hsa)
- il10.S (interleukin 10 S homeolog): implicated via orthology, IEA based on IL10 (Hsa)
- il10rb.L (interleukin 10 receptor subunit beta L homeolog): implicated via orthology, IEA based on IL10RB (Hsa)
- il10rb.S (interleukin 10 receptor subunit beta S homeolog): implicated via orthology, IEA based on IL10RB (Hsa)
- il18.L (interleukin 18 gene 1 L homeolog): implicated via orthology, IEA based on IL18 (Hsa)
- il18.S (interleukin 18 gene 1 S homeolog): implicated via orthology, IEA based on IL18 (Hsa)
- il6.L (interleukin 6 L homeolog): implicated via orthology, IEA based on IL6 (Hsa)
- il6.S (interleukin 6 S homeolog): implicated via orthology, IEA based on IL6 (Hsa)
- itih4.S (inter-alpha-trypsin inhibitor heavy chain family member 4 S homeolog): marker via orthology, IEA based on ITIH4 (Hsa)
- jak1.L (Janus kinase 1 (a protein tyrosine kinase) L homeolog): implicated via orthology, IEA based on JAK1 (Hsa)
- jak1.S (Janus kinase 1 (a protein tyrosine kinase) S homeolog): implicated via orthology, IEA based on JAK1 (Hsa)
- keap1.L (kelch like ECH associated protein 1 L homeolog): marker via orthology, IEA based on KEAP1 (Hsa)
- keap1.S (kelch like ECH associated protein 1 S homeolog): marker via orthology, IEA based on KEAP1 (Hsa)
- krt18.3.L (keratin 18, gene 3 L homeolog): marker via orthology, IEA based on KRT18 (Hsa)
- krt18.3.S (keratin 18, gene 3 S homeolog): marker via orthology, IEA based on KRT18 (Hsa)
- krt18.L (keratin 18, type I, gene 1 L homeolog): marker via orthology, IEA based on KRT18 (Hsa)
- krt18.S (keratin 18, type I, gene 1 S homeolog): marker via orthology, IEA based on KRT18 (Hsa)
- lepr.L (leptin receptor L homeolog): marker via orthology, IEA based on LEPR (Hsa)
- lepr.S (leptin receptor S homeolog): marker via orthology, IEA based on LEPR (Hsa)
- map4k4.L (mitogen-activated protein kinase kinase kinase kinase 4 L homeolog): marker via orthology, IEA based on MAP4K4 (Hsa)
- map4k4.S (mitogen-activated protein kinase kinase kinase kinase 4 S homeolog): marker via orthology, IEA based on MAP4K4 (Hsa)
- mbl2.L (mannose binding lectin 2 L homeolog): implicated via orthology, IEA based on MBL2 (Hsa)
- mthfr.L (methylenetetrahydrofolate reductase (NAD(P)H) L homeolog): implicated via orthology, IEA based on MTHFR (Hsa)
- mthfr.S (methylenetetrahydrofolate reductase (NAD(P)H) S homeolog): implicated via orthology, IEA based on MTHFR (Hsa)
- myd88.L (myeloid differentiation primary response 88 L homeolog): marker via orthology, IEA based on MYD88 (Hsa)
- myd88.S (myeloid differentiation primary response 88 S homeolog): marker via orthology, IEA based on MYD88 (Hsa)
- nfkbia.L (NFKB inhibitor alpha L homeolog): implicated via orthology, IEA based on NFKBIA (Hsa)
- nfkbia.S (NFKB inhibitor alpha S homeolog): implicated via orthology, IEA based on NFKBIA (Hsa)
- pdcd1.L (programmed cell death 1 L homeolog): implicated via orthology, IEA based on PDCD1 (Hsa)
- pdcd1.S (programmed cell death 1 S homeolog): implicated via orthology, IEA based on PDCD1 (Hsa)
- prdm1.L (PR domain 1 L homeolog): marker via orthology, IEA based on PRDM1 (Hsa)
- prdm1.S (PR domain 1 S homeolog): marker via orthology, IEA based on PRDM1 (Hsa)
- prex2.L (phosphatidylinositol-3,4,5-trisphosphate-dependent Rac exchange factor 2 L homeolog): marker via orthology, IEA based on PREX2 (Hsa)
- prex2.S (phosphatidylinositol-3,4,5-trisphosphate-dependent Rac exchange factor 2 S homeolog): marker via orthology, IEA based on PREX2 (Hsa)
- samhd1.L (SAM domain and HD domain 1 L homeolog): implicated via orthology, IEA based on SAMHD1 (Hsa)
- samhd1.S (SAM domain and HD domain 1 S homeolog): implicated via orthology, IEA based on SAMHD1 (Hsa)
- stat2.L (signal transducer and activator of transcription 2 L homeolog): marker via orthology, IEA based on STAT2 (Hsa)
- stat2.S (signal transducer and activator of transcription 2 S homeolog): marker via orthology, IEA based on STAT2 (Hsa)
- stat4.L (signal transducer and activator of transcription 4 L homeolog): implicated via orthology, IEA based on STAT4 (Hsa)
- sting1.S (stimulator of interferon response cGAMP interactor 1 S homeolog): implicated via orthology, IEA based on STING1 (Hsa)
- tert.L (telomerase reverse transcriptase L homeolog): implicated via orthology, IEA based on TERT (Hsa)
- tgfb1.L (transforming growth factor beta 1 L homeolog): implicated via orthology, IEA based on TGFB1 (Hsa)
- tgfb1.S (transforming growth factor beta 1 S homeolog): implicated via orthology, IEA based on TGFB1 (Hsa)
- tlr2.L (toll like receptor 2 L homeolog): marker via orthology, IEA based on TLR2 (Hsa)
- tlr2.S (toll like receptor 2 S homeolog): marker via orthology, IEA based on TLR2 (Hsa)
- tlr3.L (toll like receptor 3 L homeolog): implicated via orthology, IEA based on TLR3 (Hsa)
- tlr9.L (toll like receptor 9 L homeolog): marker via orthology, IEA based on TLR9 (Hsa) | implicated via orthology, IEA based on TLR9 (Hsa)
- tnf.L (tumor necrosis factor L homeolog): implicated via orthology, IEA based on TNF (Hsa)
- tnf.S (tumor necrosis factor S homeolog): implicated via orthology, IEA based on TNF (Hsa)
- tnfsf13b.L (TNF superfamily member 13b L homeolog): marker via orthology, IEA based on TNFSF13B (Hsa)
- ugt1a6.S (UDP glucuronosyltransferase 1 family, polypeptide A6 S homeolog): implicated via orthology, IEA based on UGT1A6 (Hsa)
- vdr.L (vitamin D receptor L homeolog): implicated via orthology, IEA based on VDR (Hsa)
- vdr.S (vitamin D receptor S homeolog): implicated via orthology, IEA based on VDR (Hsa)
- xrcc1.L (X-ray repair complementing defective repair in Chinese hamster cells 1 L homeolog): implicated via orthology, IEA based on XRCC1 (Hsa)
- xrcc1.S (X-ray repair complementing defective repair in Chinese hamster cells 1 S homeolog): implicated via orthology, IEA based on XRCC1 (Hsa)
- zc3h12a.L (zinc finger CCCH-type containing 12A L homeolog): implicated via orthology, IEA based on ZC3H12A (Hsa)
- zc3h12a.S (zinc finger CCCH-type containing 12A S homeolog): implicated via orthology, IEA based on ZC3H12A (Hsa)
- zfhx3.L (zinc finger homeobox 3 L homeolog): marker via orthology, IEA based on ZFHX3 (Hsa)
- zfhx3.S (zinc finger homeobox 3 S homeolog): marker via orthology, IEA based on ZFHX3 (Hsa)

Identifier: DOID:2043
Synonyms: hepatitis B infection; hepatitis B virus infection
Parent terms: is a Hepadnaviridae Infections; is a Human Viral Hepatitis
